Organism: Macaca mulatta
Source: Gene Ontology annotations
Aspect: molecular function
Evidence codes: IEA electronic annotation

Genes annotated directly (2):
- AARS1 (alanyl-tRNA synthetase 1): enables, IEA
- AARS2 (alanyl-tRNA synthetase 2, mitochondrial): enables, IEA

GO term: peptide lactyltransferase (ATP-dependent) activity
Catalysis of the reaction: lactate + ATP + L-lysyl-[protein] = N(6)-lactoyl-L-lysyl-[protein]+ AMP + diphosphate. Can also act on free lactate.
Identifier: GO:0141207
Synonyms: peptide lactyltransferase (ATP dependent) activity
Parent terms: is a ligase activity, forming phosphoric ester bonds; is a catalytic activity, acting on a protein
